Organism: Homo sapiens
Source: Harmonizome dataset GO Biological Process Annotations 2025
Set type: biological process
Association: gene-biological process associations from curated gene annotations
Measurement: association by literature curation

Genes (15):
VEGFA, HMOX1, MIA3, RAC2, RNASE1, MADCAM1, TNFSF18, ANXA1, PGAP1, NCOA3, ADTRP, NCKAP1L, HOXA7, ZP3, TNFRSF18

Set: regulation of leukocyte migration
Any process that modulates the frequency, rate, or extent of leukocyte migration. (Gene Ontology, GO_0002685)
Link: http://amigo.geneontology.org/amigo/term/GO:0002685
